PMC4628260-12885 2015 1814 MOESM2 ESM.xls-Orth Up-Unnamed 1
Homo sapiens, Enrichr library Rummagene signatures

Study: PMC4628260
Set type: gene sets mined from supplementary tables of open-access papers
Resource: https://rummagene.com/

Labelled up (117):
- AAK1 (AP2 associated kinase 1)
- ABCD1 (ATP binding cassette subfamily D member 1)
- ACLY (ATP citrate lyase)
- ACSBG1 (acyl-CoA synthetase bubblegum family member 1)
- ACTR3 (actin related protein 3)
- ADAP1 (ArfGAP with dual PH domains 1)
- ALDH4A1 (aldehyde dehydrogenase 4 family member A1)
- ALDOB (aldolase, fructose-bisphosphate B)
- ANKRD44 (ankyrin repeat domain 44)
- AP1G1 (adaptor related protein complex 1 subunit gamma 1)
- AP2A1 (adaptor related protein complex 2 subunit alpha 1)
- APOA2 (apolipoprotein A2)
- APOC3 (apolipoprotein C3)
- ARHGEF2 (Rho/Rac guanine nucleotide exchange factor 2)
- ATP2B2 (ATPase plasma membrane Ca2+ transporting 2)
- BCAR1 (BCAR1 scaffold protein, Cas family member)
- BDH1 (3-hydroxybutyrate dehydrogenase 1)
- BMI1 (BMI1 proto-oncogene, polycomb ring finger)
- C8G (complement C8 gamma chain)
- CA10 (carbonic anhydrase 10 (inactive))
- CACNB1 (calcium voltage-gated channel auxiliary subunit beta 1)
- CACNG4 (calcium voltage-gated channel auxiliary subunit gamma 4)
- CEACAM21 (CEA cell adhesion molecule 21)
- CELSR3 (cadherin EGF LAG seven-pass G-type receptor 3)
- CNR2 (cannabinoid receptor 2)
- COMMD3-BMI1 (COMMD3-BMI1 readthrough)
- COPG1 (coat protein complex I subunit gamma 1)
- CYB5A (cytochrome b5 type A)
- DBI (diazepam binding inhibitor, acyl-CoA binding protein)
- DEFB1 (defensin beta 1)
- DTX2 (deltex E3 ubiquitin ligase 2)
- DYNC1LI1 (dynein cytoplasmic 1 light intermediate chain 1)
- EEF1D (eukaryotic translation elongation factor 1 delta)
- FABP1 (fatty acid binding protein 1)
- FAM20A (FAM20A golgi associated secretory pathway pseudokinase)
- FBXO33 (F-box protein 33)
- FZD4 (frizzled class receptor 4)
- GATAD2B (GATA zinc finger domain containing 2B)
- HAL (histidine ammonia-lyase)
- HDAC3 (histone deacetylase 3)
- HNRNPK (heterogeneous nuclear ribonucleoprotein K)
- HOXB4 (homeobox B4)
- HRH4 (histamine receptor H4)
- IFFO1 (intermediate filament family orphan 1)
- INPP1 (inositol polyphosphate-1-phosphatase)
- JADE2 (jade family PHD finger 2)
- JAM3 (junctional adhesion molecule 3)
- KNG1 (kininogen 1)
- LEAP2 (liver enriched antimicrobial peptide 2)
- LGSN (lengsin, lens protein with glutamine synthetase domain)
- LMNA (lamin A/C)
- LRP1 (LDL receptor related protein 1)
- MAPKAP1 (MAPK associated protein 1)
- MED14 (mediator complex subunit 14)
- MON1B (MON1 vesicular trafficking associated B)
- MRPS6 (mitochondrial ribosomal protein S6)
- MTSS1 (MTSS I-BAR domain containing 1)
- NASP (nuclear autoantigenic sperm protein)
- ODAD1 (outer dynein arm docking complex subunit 1)
- ORM1 (orosomucoid 1)
- ORM2 (orosomucoid 2)
- PCBP2 (poly(rC) binding protein 2)
- PDK2 (pyruvate dehydrogenase kinase 2)
- PFKP (phosphofructokinase, platelet)
- PNPLA3 (patatin like domain 3, 1-acylglycerol-3-phosphate O-acyltransferase)
- PRSS1 (serine protease 1)
- PRSS2 (serine protease 2)
- PRSS3 (serine protease 3)
- PRSS3P2 (PRSS3 pseudogene 2)
- RASSF4 (Ras association domain family member 4)
- RGS20 (regulator of G protein signaling 20)
- RNF181 (ring finger protein 181)
- RPL15 (ribosomal protein L15)
- RTN4 (reticulon 4)
- SCAND1 (SCAN domain containing 1)
- SCD (stearoyl-CoA desaturase)
- SDC1 (syndecan 1)
- SERINC5 (serine incorporator 5)
- SERPIND1 (serpin family D member 1)
- SLC16A3 (solute carrier family 16 member 3)
- SLC1A7 (solute carrier family 1 member 7)
- SLC22A14 (solute carrier family 22 member 14)
- SLC2A8 (solute carrier family 2 member 8)
- SLC35B3 (solute carrier family 35 member B3)
- SNRNP48 (small nuclear ribonucleoprotein U11/U12 subunit 48)
- SPAG6 (sperm associated antigen 6)
- STAU1 (staufen double-stranded RNA binding protein 1)
- TBC1D16 (TBC1 domain family member 16)
- TBC1D8 (TBC1 domain family member 8)
- TEAD4 (TEA domain transcription factor 4)
- TESK2 (testis associated actin remodelling kinase 2)
- TF (transferrin)
- TKT (transketolase)
- TMEM143 (transmembrane protein 143)
- TMEM208 (transmembrane protein 208)
- TMEM45A (transmembrane protein 45A)
- TRAM1 (translocation associated membrane protein 1)
- TRIM26 (tripartite motif containing 26)
- TRIM47 (tripartite motif containing 47)
- TST (thiosulfate sulfurtransferase)
- TXNIP (thioredoxin interacting protein)
- UGT3A1 (UDP glycosyltransferase family 3 member A1)
- UGT3A2 (UDP glycosyltransferase family 3 member A2)
- USP20 (ubiquitin specific peptidase 20)
- USP4 (ubiquitin specific peptidase 4)
- USP9X (ubiquitin specific peptidase 9 X-linked)
- UTRN (utrophin)
- VASN (vasorin)
- VGLL4 (vestigial like family member 4)
- VIL1 (villin 1)
- VTN (vitronectin)
- WDFY2 (WD repeat and FYVE domain containing 2)
- WWP1 (WW domain containing E3 ubiquitin protein ligase 1)
- YME1L1 (YME1 like 1 ATPase)
- ZC3H3 (zinc finger CCCH-type containing 3)
- ZFP3 (ZFP3 zinc finger protein)
- ZFTRAF1 (zinc finger TRAF-type and ring finger containing 1)
